Relations of Homo sapiens FGFR3 in curated interaction databases, through Pathway Commons

FGFR3 interacts with ABCA2 (BioGRID) [PMID 33961781]; ABCF2 (IntAct/BioGRID) [PMID 35384245]; ABLIM2 (IntAct) [PMID 32814053]; ACBD3 (IntAct/BioGRID) [PMID 35384245]; ACBD4 (IntAct) [PMID 32814053]; ACOT1 (IntAct/BioGRID) [PMID 35384245]; ACOT2 (IntAct/BioGRID) [PMID 35384245]; ACOT9 (IntAct/BioGRID) [PMID 35384245]; ACTB (IntAct) [PMID 17404223]; ACTN1 (IntAct) [PMID 12223541]; ADAMTS12 (BioGRID) [PMID 33961781]; ADAMTSL4 (IntAct) [PMID 32814053]; AFG3L2 (IntAct/BioGRID) [PMID 35384245]; AGGF1 (IntAct) [PMID 32814053]; AGO2 (IntAct) [PMID 32814053]; AHSA1 (IntAct/BioGRID) [PMID 35384245]; AIF1 (IntAct) [PMID 32814053]; AIMP1 (IntAct/BioGRID) [PMID 35384245]; AIMP2 (IntAct) [PMID 34591642]; AIP (IntAct/BioGRID) [PMID 35384245]; AKAP9 (IntAct) [PMID 32814053]; AKIP1 (IntAct) [PMID 32814053]; ALDH3A2 (IntAct/BioGRID) [PMID 35384245]; ALG6 (BioGRID) [PMID 33961781]; ANOS1 (BioGRID) [PMID 19696444].
FGFR3 interacts with AP2A1 (IntAct/BioGRID) [PMID 35384245]; AP3M2 (IntAct) [PMID 32814053]; ARAP1 (IntAct/BioGRID/HPRD) [PMID 16169070]; ARF4 (IntAct/BioGRID) [PMID 35384245]; ARHGEF38 (IntAct) [PMID 32814053]; ARL2BP (IntAct) [PMID 32814053]; ARL6IP4 (IntAct) [PMID 32814053]; ARRDC3 (IntAct/BioGRID) [PMID 28514442, 33961781]; ASCL4 (IntAct) [PMID 32814053]; ASIC4 (IntAct) [PMID 32814053]; ATF3 (IntAct/BioGRID/HPRD) [PMID 16169070]; ATG13 (IntAct) [PMID 34591642]; ATG5 (BioGRID) [PMID 26491898]; ATP2B1 (IntAct/BioGRID) [PMID 35384245]; ATP5IF1 (IntAct) [PMID 32814053]; ATP6V1F (IntAct/BioGRID) [PMID 35384245]; ATXN7L1 (IntAct) [PMID 32814053]; AUNIP (IntAct) [PMID 32814053]; BAG5 (IntAct/BioGRID) [PMID 35384245]; BAHD1 (IntAct) [PMID 32814053]; BAIAP2 (IntAct) [PMID 32814053]; BANF1 (IntAct/BioGRID) [PMID 35384245]; BATF (IntAct) [PMID 32814053]; BAZ1A (IntAct/BioGRID) [PMID 35384245]; BAZ1B (IntAct/BioGRID) [PMID 35384245].
FGFR3 interacts with BCAR1 (BioGRID) [PMID 36736316]; BCAT1 (IntAct) [PMID 32814053]; BEX3 (IntAct) [PMID 32814053]; BEX5 (IntAct) [PMID 32814053]; BLZF1 (IntAct) [PMID 32814053]; BORA (IntAct/BioGRID/HPRD) [PMID 16169070]; BRMS1L (IntAct) [PMID 32814053]; BRPF3 (IntAct) [PMID 32814053]; BRWD1 (IntAct) [PMID 32814053]; C10orf88 (IntAct) [PMID 32814053]; C1QB (BioGRID) [PMID 33961781]; C22orf39 (IntAct) [PMID 32814053]; C3orf36 (IntAct) [PMID 32814053]; C6orf47 (BioGRID/HPRD) [PMID 14667819]; C8orf48 (IntAct) [PMID 32814053]; CACYBP (IntAct/BioGRID) [PMID 35384245]; CALM1 (BioGRID) [PMID 35384245]; CALM2 (IntAct/BioGRID) [PMID 35384245]; CALM3 (BioGRID) [PMID 35384245]; CAMK2D (IntAct/BioGRID) [PMID 35384245]; CAPN3 (IntAct) [PMID 32814053]; CBLN4 (BioGRID) [PMID 33961781]; CBX4 (IntAct) [PMID 32814053]; CCDC115 (IntAct/BioGRID) [PMID 35384245]; CCDC120 (IntAct) [PMID 32814053].
FGFR3 interacts with CCDC141 (IntAct) [PMID 32814053]; CCDC158 (IntAct) [PMID 32814053]; CCDC17 (IntAct/BioGRID/HPRD) [PMID 16169070]; CCDC88C (IntAct) [PMID 34591642]; CCN2 (IntAct) [PMID 23142580]; CDC37 (IntAct/BioGRID) [PMID 21487019, 25036637, 33961781, 35384245]; CDCA7L (IntAct) [PMID 32814053]; CDK1 (IntAct/BioGRID) [PMID 35384245]; CDK2 (IntAct) [PMID 32814053]; CDK2AP1 (IntAct) [PMID 32814053]; CDKN1A (IntAct) [PMID 32814053]; CDS2 (IntAct/BioGRID) [PMID 32814053, 35384245]; CELA2B (BioGRID) [PMID 33961781]; CENPH (IntAct) [PMID 32814053]; CEP126 (IntAct/BioGRID/HPRD) [PMID 16169070]; CEP170B (IntAct) [PMID 32814053]; CEP192 (BioGRID) [PMID 36736316]; CEP57 (IntAct) [PMID 32814053]; CFAP100 (IntAct) [PMID 32814053]; CFC1 (BioGRID) [PMID 33961781]; CHGB (IntAct/BioGRID/HPRD) [PMID 16169070]; CHMP7 (IntAct) [PMID 32814053]; CHST8 (IntAct) [PMID 32814053]; CIAO2B (IntAct) [PMID 32814053]; CIMAP1D (IntAct) [PMID 32814053].
FGFR3 interacts with CLEC4A (BioGRID) [PMID 33961781]; CLUH (IntAct/BioGRID) [PMID 35384245]; CNP (IntAct/BioGRID) [PMID 35384245]; COA7 (IntAct) [PMID 32814053]; COL2A1 (IntAct) [PMID 32814053]; COMT (IntAct) [PMID 32814053]; COX4I1 (IntAct) [PMID 32814053]; CREM (IntAct) [PMID 32814053]; CRLF2 (BioGRID) [PMID 33961781]; CSPG4 (BioGRID) [PMID 23124902]; CTLA4 (BioGRID) [PMID 33961781]; CTSK (IntAct/BioGRID/HPRD) [PMID 16169070]; CUL4B (BioGRID) [PMID 30945288]; CXorf38 (IntAct) [PMID 32814053]; CYTIP (IntAct) [PMID 32814053]; DBNL (IntAct) [PMID 32814053]; DDX19A (IntAct/BioGRID) [PMID 35384245]; DDX27 (IntAct/BioGRID) [PMID 35384245]; DDX47 (IntAct/BioGRID) [PMID 35384245]; DDX54 (IntAct/BioGRID) [PMID 35384245]; DEF8 (IntAct) [PMID 32814053]; DHCR7 (IntAct/BioGRID) [PMID 35384245]; DHX15 (IntAct) [PMID 34591642]; DLST (IntAct/BioGRID) [PMID 35384245]; DLX3 (IntAct) [PMID 32814053].
FGFR3 interacts with DNAAF10 (IntAct/BioGRID) [PMID 35384245]; DNAJA3 (IntAct/BioGRID) [PMID 32814053, 35384245]; DNAJB9 (BioGRID) [PMID 33961781]; DNAJC9 (IntAct/BioGRID) [PMID 35384245]; DNASE1L1 (BioGRID) [PMID 33961781]; DNM2 (BioGRID) [PMID 36736316]; DNM3 (BioGRID) [PMID 36736316]; DNTTIP1 (IntAct) [PMID 32814053]; DPF1 (IntAct) [PMID 32814053]; DPM1 (IntAct/BioGRID) [PMID 35384245]; DPPA2 (IntAct) [PMID 32814053]; DPYS (IntAct) [PMID 32814053]; DPYSL5 (IntAct) [PMID 32814053]; DSCC1 (IntAct) [PMID 32814053]; DUSP10 (IntAct) [PMID 32814053]; DVL2 (IntAct) [PMID 32814053]; DYNC1H1 (IntAct/BioGRID) [PMID 35384245]; DYNC1LI1 (IntAct/BioGRID) [PMID 35384245]; E2F8 (IntAct) [PMID 32814053]; ECPAS (IntAct/BioGRID) [PMID 35384245]; EDN3 (BioGRID) [PMID 33961781]; EEA1 (IntAct) [PMID 34591642]; EEF1DP3 (IntAct) [PMID 32814053]; EGFR (BioGRID) [PMID 10347170]; EGLN1 (IntAct/BioGRID) [PMID 35384245].
FGFR3 interacts with EIF2S1 (IntAct/BioGRID) [PMID 35384245]; EIF2S2 (IntAct/BioGRID) [PMID 35384245]; ELAPOR1 (IntAct) [PMID 32814053]; ELL2 (IntAct) [PMID 32814053]; ELSPBP1 (BioGRID) [PMID 33961781]; EMD (IntAct/BioGRID) [PMID 35384245]; ENSA (IntAct) [PMID 32814053]; EPB41 (IntAct) [PMID 34591642]; EPDR1 (BioGRID) [PMID 33961781]; EPHA2 (IntAct/BioGRID) [PMID 35384245]; EPHA4 (BioGRID/HPRD) [PMID 16365308]; EPRS1 (IntAct) [PMID 34591642]; ERBB2 (BioGRID) [PMID 30898150]; ESRP1 (IntAct) [PMID 32814053]; ETF1 (IntAct/BioGRID) [PMID 35384245]; EZH2 (IntAct) [PMID 32814053]; FAM163A (IntAct) [PMID 32814053]; FAM168B (IntAct) [PMID 32814053]; FAM184A (IntAct) [PMID 32814053]; FAM83A (IntAct) [PMID 32814053]; FAM9A (IntAct) [PMID 32814053]; FANCI (IntAct/BioGRID) [PMID 35384245]; FANK1 (IntAct) [PMID 32814053]; FARP1 (HPRD) [PMID 16169070]; FARP2 (IntAct) [PMID 34591642].
FGFR3 interacts with FBLN5 (IntAct) [PMID 32814053]; FBXO2 (BioGRID) [PMID 33961781]; FBXO6 (BioGRID) [PMID 33961781]; FBXO7 (IntAct) [PMID 32814053]; FCGR3B (BioGRID) [PMID 33961781]; FCHSD2 (IntAct) [PMID 32814053]; FGF1 (BIND/IntAct/DIP/BioGRID/HPRD) [PMID 8576175, 9045692, 10574949, 14613973, 14732692, 22244757 and 1 more]; FGF17 (HPRD) [PMID 10751172]; FGF18 (HPRD) [PMID 10751172]; FGF2 (IntAct/DIP/BioGRID/HPRD) [PMID 9045692, 10574949, 14613973, 35384245, 36736316]; FGF23 (HPRD) [PMID 12032146]; FGF3 (HPRD) [PMID 8663044]; FGF4 (DIP/HPRD) [PMID 8663044, 9045692]; FGF5 (DIP/HPRD) [PMID 8663044, 9045692]; FGF6 (HPRD) [PMID 8663044]; FGF7 (DIP/HPRD) [PMID 8663044, 9045692]; FGF8 (IntAct/DIP/BioGRID/HPRD) [PMID 10574949, 22244757]; FGF9 (IntAct/BioGRID/HPRD) [PMID 8576175, 10574949, 14613973]; FGFR1 (IntAct/BioGRID) [PMID 35384245]; FGFR2 (IntAct/DIP/BioGRID) [PMID 23972473, 28514442, 33961781]; FHL3 (IntAct/BioGRID) [PMID 33961781, 35384245]; FOSL1 (IntAct) [PMID 32814053]; FOSL2 (IntAct) [PMID 32814053]; FOXA3 (IntAct) [PMID 32814053]; FRS2 (IntAct/BioGRID) [PMID 35384245].
FGFR3 interacts with FSTL4 (BioGRID) [PMID 33961781]; GABPB1 (IntAct) [PMID 32814053]; GATA1 (IntAct) [PMID 32814053]; GATA2 (IntAct) [PMID 32814053]; GATA3 (IntAct) [PMID 32814053]; GGH (BioGRID) [PMID 33961781]; GLMN (IntAct/BioGRID) [PMID 35384245]; GLYR1 (IntAct) [PMID 32814053]; GOLGA3 (IntAct/BioGRID) [PMID 34591642, 35384245]; GOLGA7 (IntAct) [PMID 32814053]; GOPC (IntAct/BioGRID) [PMID 35384245]; GORASP2 (IntAct/BioGRID) [PMID 35384245]; GPATCH11 (IntAct) [PMID 34591642]; GPATCH2L (IntAct) [PMID 32814053]; GPIHBP1 (BioGRID) [PMID 33961781]; GPRIN1 (IntAct/BioGRID) [PMID 35384245]; GPSM3 (BIND/IntAct/HPRD) [PMID 14667819]; GRB2 (IntAct/BioGRID/HPRD) [PMID 9045692, 26344197, 35384245]; GRWD1 (IntAct/BioGRID) [PMID 35384245]; GTF2A1 (IntAct) [PMID 32814053]; GTF2H2 (IntAct) [PMID 31585087]; GTF3C1 (IntAct/BioGRID/HPRD) [PMID 16169070]; GUSBP1 (IntAct) [PMID 16169070, 32814053]; GYS1 (BioGRID) [PMID 8280084]; HADHA (IntAct/BioGRID) [PMID 35384245].
FGFR3 interacts with HADHB (IntAct/BioGRID) [PMID 35384245]; HAUS1 (IntAct) [PMID 32814053]; HAUS8 (IntAct) [PMID 32814053]; HBEGF (IntAct) [PMID 32814053]; HBZ (IntAct/BioGRID/HPRD) [PMID 16169070]; HECTD3 (IntAct) [PMID 32814053]; HEXIM1 (BioGRID) [PMID 29845934]; HGS (IntAct/BioGRID) [PMID 35384245]; HID1 (IntAct) [PMID 32814053]; HLA-H (IntAct/BioGRID) [PMID 35384245]; HNRNPL (IntAct/BioGRID/HPRD) [PMID 16169070, 35384245]; HNRNPUL2 (IntAct/BioGRID) [PMID 35384245]; HOXB7 (IntAct) [PMID 32814053]; HOXC11 (IntAct) [PMID 32814053]; HS1BP3 (IntAct) [PMID 32814053]; HSD17B12 (IntAct/BioGRID) [PMID 32814053, 35384245]; HSD17B4 (IntAct/BioGRID) [PMID 35384245]; HSD3B1 (IntAct) [PMID 32814053]; HSP90AA1 (IntAct/BioGRID) [PMID 21487019, 22939624, 35384245]; HSP90AB1 (IntAct/BioGRID) [PMID 21487019, 22939624, 35384245]; HSPA12A (IntAct/BioGRID) [PMID 35384245]; HSPA1A (BioGRID) [PMID 21487019, 35384245]; HSPA1B (BioGRID) [PMID 21487019, 35384245]; HSPA4 (BioGRID) [PMID 21487019]; HSPA4L (IntAct/BioGRID) [PMID 35384245].
FGFR3 interacts with HSPA7 (BioGRID) [PMID 21487019, 35384245]; HSPA8 (BioGRID) [PMID 21487019]; HSPBAP1 (IntAct) [PMID 32814053]; HSPD1 (IntAct) [PMID 32814053]; HSPG2 (IntAct) [PMID 24509440]; HYOU1 (IntAct/BioGRID) [PMID 35384245]; IARS1 (IntAct/BioGRID) [PMID 35384245]; IARS2 (IntAct/BioGRID) [PMID 35384245]; ICA1L (IntAct) [PMID 32814053]; ID1 (IntAct) [PMID 32814053]; IFT20 (IntAct) [PMID 32814053]; IGFBP4 (IntAct) [PMID 32814053]; IGLL5 (BioGRID) [PMID 33961781]; IL37 (IntAct) [PMID 32814053]; IL5RA (BioGRID) [PMID 33961781]; ILKAP (BioGRID) [PMID 26344197]; IPO4 (IntAct/BioGRID) [PMID 35384245]; IPO5 (IntAct/BioGRID) [PMID 35384245]; IPO9 (IntAct/BioGRID) [PMID 35384245]; IQGAP3 (IntAct) [PMID 32814053]; IQUB (IntAct) [PMID 32814053]; ISCA2 (IntAct) [PMID 32814053]; ITGB3BP (IntAct) [PMID 32814053]; JADE3 (IntAct/BioGRID) [PMID 35384245]; JAK1 (IntAct) [PMID 34591642].
FGFR3 interacts with JUN (IntAct) [PMID 32814053]; JUNB (IntAct) [PMID 32814053]; KARS1 (IntAct/BioGRID) [PMID 35384245]; KCTD17 (IntAct) [PMID 32814053]; KHDC4 (IntAct) [PMID 32814053]; KIF11 (IntAct) [PMID 34591642]; KIFBP (IntAct/BioGRID) [PMID 35384245]; KIFC3 (IntAct) [PMID 32814053]; KIZ (IntAct) [PMID 32814053]; KLB (BioGRID) [PMID 17623664]; KLC3 (IntAct) [PMID 32814053]; KLF3 (IntAct) [PMID 32814053]; KLHL20 (IntAct) [PMID 32814053]; KLHL3 (IntAct) [PMID 32814053]; KLK1 (BioGRID) [PMID 33961781]; KLK3 (BioGRID) [PMID 33961781]; KRI1 (IntAct/BioGRID) [PMID 35384245]; KRT19 (IntAct) [PMID 32814053]; KRT33B (IntAct) [PMID 32814053]; KRT8 (IntAct/BioGRID/HPRD) [PMID 16169070]; KRTAP19-5 (IntAct) [PMID 32814053]; KRTAP19-7 (IntAct) [PMID 32814053]; KRTAP8-1 (IntAct) [PMID 32814053]; LAMTOR1 (IntAct) [PMID 32814053]; LAMTOR5 (IntAct) [PMID 32814053].
FGFR3 interacts with LARP7 (BioGRID) [PMID 29845934]; LARS1 (IntAct/BioGRID) [PMID 35384245]; LASP1 (IntAct) [PMID 32814053]; LHX5 (IntAct) [PMID 32814053]; LHX8 (IntAct) [PMID 32814053]; LIG3 (IntAct) [PMID 31585087]; LINC00518 (IntAct) [PMID 32814053]; LIPG (BioGRID) [PMID 33961781]; LONRF2 (IntAct) [PMID 32814053]; LOXL4 (IntAct) [PMID 32814053]; LPCAT1 (IntAct/BioGRID) [PMID 35384245]; LURAP1 (IntAct) [PMID 32814053]; LY86 (BioGRID) [PMID 33961781]; LYNX1 (IntAct) [PMID 32814053]; LYPD4 (BioGRID) [PMID 33961781]; MACROH2A1 (IntAct/BioGRID) [PMID 35384245]; MAOB (IntAct) [PMID 32814053]; MAP1LC3B (IntAct) [PMID 32814053]; MAPK11 (IntAct) [PMID 32814053]; MAPT (IntAct) [PMID 17512525]; MAVS (IntAct/BioGRID) [PMID 35384245]; MBIP (IntAct) [PMID 32814053]; MCM7 (IntAct) [PMID 32814053]; MCRS1 (IntAct) [PMID 32814053]; MDN1 (IntAct/BioGRID) [PMID 35384245].
FGFR3 interacts with MEAF6 (IntAct) [PMID 32814053]; MFAP4 (BioGRID) [PMID 33961781]; MIIP (IntAct) [PMID 32814053]; MKRN2 (BioGRID) [PMID 32460013]; MLST8 (IntAct) [PMID 32814053]; MMS19 (IntAct/BioGRID) [PMID 35384245]; MPDZ (BioGRID) [PMID 33961781]; MPP1 (IntAct) [PMID 32814053]; MRAP (IntAct) [PMID 32814053]; MRM1 (IntAct) [PMID 32814053]; MRPL1 (IntAct/BioGRID) [PMID 35384245]; MRPL10 (IntAct/BioGRID) [PMID 35384245]; MRPL28 (IntAct/BioGRID) [PMID 35384245]; MRPL37 (IntAct/BioGRID) [PMID 35384245]; MRPL43 (IntAct/BioGRID) [PMID 35384245]; MRPL47 (IntAct/BioGRID) [PMID 35384245]; MRPL53 (IntAct/BioGRID) [PMID 35384245]; MRPS14 (IntAct) [PMID 32814053]; MRPS18B (IntAct/BioGRID) [PMID 35384245]; MRPS22 (IntAct/BioGRID) [PMID 35384245]; MRPS25 (IntAct/BioGRID) [PMID 35384245]; MRPS26 (IntAct/BioGRID) [PMID 35384245]; MRPS27 (IntAct/BioGRID) [PMID 35384245]; MRPS31 (IntAct/BioGRID/HPRD) [PMID 16169070, 35384245]; MRPS34 (IntAct/BioGRID) [PMID 35384245].
FGFR3 interacts with MRPS5 (IntAct/BioGRID) [PMID 35384245]; MRPS7 (IntAct/BioGRID) [PMID 35384245]; MRPS9 (IntAct/BioGRID) [PMID 35384245]; MRTO4 (IntAct/BioGRID) [PMID 35384245]; MSANTD3 (IntAct) [PMID 32814053]; MTHFD1L (IntAct/BioGRID) [PMID 35384245]; MYC (IntAct) [PMID 32814053]; MYO1B (IntAct/BioGRID) [PMID 35384245]; MYO6 (IntAct/BioGRID) [PMID 35384245]; MYOZ2 (IntAct) [PMID 32814053]; NAMPT (IntAct/BioGRID) [PMID 35384245]; NBL1 (IntAct) [PMID 32814053]; NCAPH (IntAct/BioGRID) [PMID 35384245]; NCF1 (IntAct) [PMID 32814053]; NDEL1 (IntAct) [PMID 32814053]; NDUFS6 (IntAct/BioGRID/HPRD) [PMID 16169070]; NECTIN1 (BioGRID) [PMID 22955284]; NEDD4 (BioGRID) [PMID 34753771]; NETO2 (IntAct) [PMID 32814053]; NFE2 (IntAct) [PMID 32814053]; NGEF (IntAct) [PMID 32814053]; NIFK (IntAct/BioGRID) [PMID 35384245]; NIPSNAP2 (IntAct/BioGRID) [PMID 35384245]; NME3 (IntAct/BioGRID) [PMID 35384245]; NOC2L (IntAct/BioGRID) [PMID 35384245].
FGFR3 interacts with NPAS2 (IntAct) [PMID 32814053]; NR1D2 (IntAct) [PMID 32814053]; NR1H2 (IntAct) [PMID 32814053]; NSA2 (IntAct/BioGRID) [PMID 35384245]; NSD3 (IntAct) [PMID 32814053]; NSMCE2 (IntAct) [PMID 32814053]; NSUN2 (IntAct/BioGRID) [PMID 35384245]; NUDCD3 (IntAct/BioGRID) [PMID 35384245]; NUP155 (IntAct/BioGRID) [PMID 35384245]; NUP205 (IntAct/BioGRID) [PMID 35384245]; NUP93 (IntAct/BioGRID) [PMID 35384245]; ODAD3 (IntAct) [PMID 32814053]; ODF2 (IntAct) [PMID 32814053]; OGDH (IntAct/BioGRID) [PMID 35384245]; OIP5 (IntAct) [PMID 32814053]; OTUD7B (IntAct) [PMID 32814053]; P3H3 (IntAct) [PMID 32814053]; PAFAH1B1 (IntAct/BioGRID) [PMID 35384245]; PALS1 (IntAct) [PMID 32814053]; PANX2 (IntAct) [PMID 32814053]; PARP11 (IntAct) [PMID 32814053]; PCDHGC3 (IntAct) [PMID 32814053]; PDE4DIP (IntAct) [PMID 32814053]; PDE6H (IntAct) [PMID 32814053]; PDGFRA (BioGRID) [PMID 33961781].
FGFR3 interacts with PER1 (IntAct) [PMID 32814053]; PFDN6 (IntAct) [PMID 32814053]; PFKFB2 (IntAct) [PMID 34591642]; PFKFB3 (IntAct) [PMID 34591642]; PFKL (IntAct/BioGRID) [PMID 35384245]; PGRMC2 (IntAct/BioGRID) [PMID 35384245]; PHF23 (IntAct) [PMID 32814053]; PHF6 (IntAct/BioGRID) [PMID 35384245]; PI15 (BioGRID) [PMID 33961781]; PI4KA (IntAct/BioGRID) [PMID 35384245]; PIH1D1 (IntAct/BioGRID) [PMID 35384245]; PIK3R1 (IntAct/BioGRID) [PMID 35384245]; PKM (IntAct) [PMID 24606918, 32814053]; PLCG1 (IntAct/BioGRID) [PMID 35384245, 36736316]; PLCL2 (IntAct) [PMID 32814053]; PLEKHG7 (IntAct) [PMID 32814053]; PLEKHS1 (IntAct) [PMID 32814053]; PNKP (IntAct) [PMID 32814053]; POLA2 (IntAct/BioGRID) [PMID 16169070]; POLR2E (IntAct) [PMID 32814053]; POTEI (BioGRID) [PMID 33961781]; PPARA (IntAct) [PMID 32814053]; PPIE (IntAct) [PMID 32814053]; PPP1R11 (IntAct) [PMID 32814053]; PPP1R12B (IntAct) [PMID 32814053].
FGFR3 interacts with PPP1R16A (IntAct) [PMID 32814053]; PPP1R21 (IntAct) [PMID 32814053]; PRG2 (BioGRID) [PMID 33961781]; PRKAB2 (IntAct) [PMID 32814053]; PRKDC (IntAct/BioGRID) [PMID 35384245]; PRKN (IntAct) [PMID 32814053]; PRPF39 (IntAct) [PMID 32814053]; PRTN3 (BioGRID) [PMID 33961781]; PSMC5 (IntAct) [PMID 20178748]; PSMC6 (IntAct) [PMID 32814053]; PSME1 (IntAct) [PMID 32814053]; PTCD3 (IntAct/BioGRID) [PMID 35384245]; PTK2B (HPRD) [PMID 15105428]; PTMA (IntAct) [PMID 32814053]; PTPN11 (IntAct/BioGRID) [PMID 35384245]; PYCR1 (IntAct/BioGRID) [PMID 35384245]; PYCR2 (IntAct/BioGRID) [PMID 35384245]; QARS1 (IntAct/BioGRID) [PMID 35384245]; RAB21 (IntAct/BioGRID) [PMID 35384245]; RAB2B (IntAct) [PMID 32814053]; RAB3GAP2 (IntAct/BioGRID) [PMID 35384245]; RAB6A (IntAct/BioGRID) [PMID 35384245]; RABL2B (IntAct) [PMID 32814053]; RAD21 (IntAct/BioGRID) [PMID 35384245]; RADIL (BioGRID/HPRD) [PMID 16169070].
FGFR3 interacts with RALBP1 (IntAct) [PMID 32814053]; RANGRF (IntAct) [PMID 32814053]; RASSF1 (IntAct) [PMID 32814053]; RBFOX1 (IntAct) [PMID 32814053]; RBM14 (IntAct/BioGRID) [PMID 35384245]; RBM15 (IntAct/BioGRID) [PMID 35384245]; RBM4 (IntAct) [PMID 32814053]; RBM46 (IntAct) [PMID 32814053]; RBMX (IntAct) [PMID 34591642]; RCOR3 (IntAct) [PMID 32814053]; RDX (IntAct/BioGRID) [PMID 35384245]; RELA (IntAct) [PMID 32814053]; REXO4 (IntAct/BioGRID) [PMID 35384245]; RGR (IntAct) [PMID 32814053]; RHEB (IntAct) [PMID 32814053]; RHOT2 (IntAct/BioGRID) [PMID 35384245]; RIMKLA (IntAct) [PMID 32814053]; RNF130 (IntAct/BioGRID/HPRD) [PMID 16169070]; RNF138 (IntAct) [PMID 32814053]; RNF208 (IntAct) [PMID 32814053]; RPL17 (IntAct) [PMID 34591642]; RPL31 (IntAct) [PMID 32814053]; RPL8 (IntAct/BioGRID/HPRD) [PMID 16169070]; RPS15A (IntAct) [PMID 32814053]; RPS4X (IntAct) [PMID 32814053].
FGFR3 interacts with RPS6KA3 (BioGRID) [PMID 18156174]; RUSC1-AS1 (IntAct) [PMID 32814053]; SAMHD1 (IntAct) [PMID 34591642]; SAR1A (IntAct/BioGRID) [PMID 35384245]; SBDS (IntAct/BioGRID) [PMID 35384245]; SCAPER (IntAct) [PMID 32814053]; SCN5A (IntAct) [PMID 22514276]; SCYL2 (IntAct) [PMID 34591642]; SDC2 (IntAct/BioGRID) [PMID 28514442, 33961781]; SDC4 (BioGRID) [PMID 33961781]; SDCCAG8 (IntAct) [PMID 32814053]; SDF2L1 (BioGRID) [PMID 33961781]; SEC24A (IntAct/BioGRID) [PMID 35384245]; SEC24B (IntAct/BioGRID) [PMID 35384245]; SEC61A1 (IntAct/BioGRID) [PMID 35384245]; SEC63 (IntAct/BioGRID) [PMID 35384245]; SEH1L (BioGRID) [PMID 36736316]; SEMA4G (IntAct) [PMID 32814053]; SERPINH1 (IntAct/BioGRID) [PMID 35384245]; SF3B2 (IntAct) [PMID 32814053]; SH2B1 (BioGRID/HPRD) [PMID 11827956]; SHOX2 (IntAct) [PMID 32814053]; SIRPD (BioGRID) [PMID 33961781]; SLC12A7 (HPRD) [PMID 16169070]; SLC25A6 (IntAct/BioGRID/HPRD) [PMID 16169070].
FGFR3 interacts with SLC6A13 (IntAct) [PMID 32814053]; SLC7A8 (IntAct) [PMID 32814053]; SMARCA5 (IntAct/BioGRID) [PMID 35384245]; SMARCB1 (IntAct) [PMID 32814053]; SMC1A (IntAct/BioGRID) [PMID 35384245]; SMC2 (IntAct/BioGRID) [PMID 35384245]; SMC3 (IntAct/BioGRID) [PMID 35384245]; SMG7 (IntAct/BioGRID) [PMID 16169070]; SNTB1 (IntAct/BioGRID) [PMID 35384245]; SNTB2 (IntAct/BioGRID) [PMID 35384245]; SNW1 (IntAct) [PMID 32814053]; SNX11 (IntAct/BioGRID) [PMID 26186194, 28514442, 33961781]; SOCS1 (BioGRID) [PMID 16410555, 29991678]; SOCS3 (BioGRID) [PMID 16410555]; SOCS6 (IntAct) [PMID 32814053]; SP2 (IntAct) [PMID 32814053]; SPATA12 (IntAct) [PMID 32814053]; SPATA24 (IntAct) [PMID 32814053]; SPATS1 (IntAct) [PMID 32814053]; SPRED2 (IntAct) [PMID 32814053]; SPRY4 (IntAct) [PMID 32814053]; SPRYD7 (IntAct) [PMID 32814053]; SQSTM1 (IntAct/BioGRID) [PMID 35384245]; SRPK2 (BioGRID) [PMID 26167880]; SRPRA (IntAct/BioGRID) [PMID 35384245].
FGFR3 interacts with SRPRB (IntAct/BioGRID) [PMID 35384245]; STAC (IntAct) [PMID 32814053]; STAM (IntAct) [PMID 32814053]; STAM2 (IntAct) [PMID 32814053]; STAT1 (HPRD) [PMID 7657660]; STAT3 (IntAct/HPRD) [PMID 11940572, 25065853]; STIM1 (IntAct/BioGRID) [PMID 32814053, 35384245]; STT3A (IntAct/BioGRID) [PMID 35384245]; STUB1 (IntAct/BioGRID) [PMID 35384245]; STX18 (IntAct/BioGRID) [PMID 35384245]; STX19 (IntAct) [PMID 32814053]; SUGT1 (IntAct/BioGRID) [PMID 35384245]; SYAP1 (IntAct/BioGRID) [PMID 35384245]; TBCC (IntAct) [PMID 32814053]; TCAP (IntAct) [PMID 32814053]; TCTN1 (BioGRID) [PMID 33961781]; TECR (IntAct/BioGRID) [PMID 35384245]; TEN1 (IntAct) [PMID 32814053]; TENT5B (IntAct) [PMID 32814053]; TERF1 (IntAct) [PMID 32814053]; TET2 (IntAct) [PMID 32814053]; TEX12 (IntAct) [PMID 32814053]; TEX35 (IntAct) [PMID 32814053]; THAP3 (IntAct) [PMID 32814053]; THEM4 (IntAct) [PMID 32814053].
FGFR3 interacts with TIMM10 (IntAct/BioGRID) [PMID 35384245]; TIMM13 (IntAct/BioGRID) [PMID 35384245]; TIMM17B (IntAct) [PMID 32814053]; TIMM44 (IntAct/BioGRID) [PMID 35384245]; TIMM8A (IntAct/BioGRID) [PMID 35384245]; TIMM9 (IntAct/BioGRID) [PMID 35384245]; TM2D3 (BioGRID) [PMID 33961781]; TM6SF1 (IntAct) [PMID 32814053]; TMEM186 (IntAct) [PMID 32814053]; TMEM231 (IntAct/BioGRID) [PMID 26186194, 28514442, 33961781]; TMEM30B (IntAct/BioGRID) [PMID 28514442, 33961781]; TMEM33 (IntAct/BioGRID) [PMID 35384245]; TMEM61 (IntAct) [PMID 32814053]; TMEM87A (BioGRID) [PMID 33961781]; TMT1A (IntAct) [PMID 32814053]; TMTC1 (IntAct) [PMID 32814053]; TMUB2 (IntAct) [PMID 32814053]; TNFRSF10A (BioGRID) [PMID 33961781]; TNPO3 (IntAct/BioGRID) [PMID 35384245]; TOB1 (IntAct) [PMID 32814053]; TOR1AIP2 (IntAct) [PMID 32814053]; TPR (IntAct) [PMID 34591642]; TRIM23 (IntAct) [PMID 32814053]; TRIM35 (IntAct) [PMID 32814053]; TRIM69 (IntAct) [PMID 32814053].
FGFR3 interacts with TRIP11 (IntAct/BioGRID) [PMID 35384245]; TRIP13 (IntAct/BioGRID) [PMID 35384245]; TRIP6 (IntAct) [PMID 34591642]; TRMT10C (IntAct/BioGRID) [PMID 35384245]; TSC22D4 (IntAct) [PMID 32814053]; TSNAX (IntAct) [PMID 32814053]; TSPAN2 (IntAct) [PMID 32814053]; TTC23L (IntAct) [PMID 32814053]; TTC4 (IntAct/BioGRID) [PMID 35384245]; TUBGCP4 (IntAct) [PMID 32814053]; U2SURP (IntAct) [PMID 34591642]; UBE2A (IntAct) [PMID 32814053]; UBE2N (IntAct/BioGRID) [PMID 35384245]; UBE2V1 (IntAct) [PMID 32814053]; UBL4A (IntAct) [PMID 32814053]; UCK1 (IntAct) [PMID 32814053]; UNC45A (IntAct/BioGRID) [PMID 35384245]; UQCC1 (BioGRID) [PMID 33961781]; URI1 (IntAct/BioGRID) [PMID 35384245]; USF1 (IntAct) [PMID 32814053]; USH1G (IntAct) [PMID 32814053]; USP30 (IntAct/BioGRID) [PMID 35384245]; USP9X (IntAct/BioGRID) [PMID 35384245]; UTRN (IntAct/BioGRID) [PMID 35384245]; VAPB (IntAct/BioGRID) [PMID 35384245].
FGFR3 interacts with VEZT (IntAct/BioGRID) [PMID 35384245]; VPS11 (IntAct) [PMID 32814053]; VPS37A (IntAct) [PMID 32814053]; VPS54 (IntAct) [PMID 32814053]; WBP1L (IntAct) [PMID 32814053]; WDR20 (IntAct) [PMID 32814053]; WDR26 (BioGRID) [PMID 36736316]; WIZ (IntAct) [PMID 34591642]; WNT7A (IntAct) [PMID 32814053]; WT1 (IntAct) [PMID 32814053]; XPOT (IntAct/BioGRID) [PMID 35384245]; YWHAB (BioGRID) [PMID 36736316]; ZBED5 (IntAct) [PMID 34591642]; ZBTB14 (IntAct) [PMID 32814053]; ZC2HC1C (IntAct) [PMID 32814053]; ZCCHC17 (IntAct) [PMID 32814053]; ZNF296 (IntAct) [PMID 32814053]; ZNF326 (IntAct/BioGRID) [PMID 35384245]; ZNF333 (IntAct) [PMID 32814053]; ZNF436 (IntAct) [PMID 32814053]; ZNF581 (IntAct) [PMID 32814053]; ZNF829 (IntAct) [PMID 32814053].